regulation of cellular response to hypoxia
Bos taurus, Gene Ontology annotations

Any process that modulates the frequency, rate or extent of cellular response to hypoxia.

Identifier: GO:1900037
Synonyms: regulation of cellular response to hypoxic stress; regulation of cellular response to lowered oxygen tension
Parent terms: is a regulation of cellular response to stress
Regulates: regulates cellular response to hypoxia
Child terms with annotated genes: negative regulation of cellular response to hypoxia (3)
Aspect: biological process
Evidence codes: IEA electronic annotation

Genes annotated directly (3):
- AJUBA (ajuba LIM protein): involved in, IEA
- PHKG1 (phosphorylase kinase catalytic subunit gamma 1): involved in, IEA
- USP19 (ubiquitin specific peptidase 19): involved in, IEA

Further genes annotated to more specific terms (3):
EGLN1, DDAH1, HYOU1
